# PD180060

Organism: Homo sapiens
Source: Probes & Drugs

Targets (10):
- CHRNA1 (cholinergic receptor nicotinic alpha 1 subunit): cellular pActivity 7.58
- CHRNA3 (cholinergic receptor nicotinic alpha 3 subunit): cellular pActivity 7.96
- CHRNA4 (cholinergic receptor nicotinic alpha 4 subunit): cellular pActivity 7.09
- CHRNB1 (cholinergic receptor nicotinic beta 1 subunit): cellular pActivity 7.58
- CHRNB2 (cholinergic receptor nicotinic beta 2 subunit): cellular pActivity 7.09
- CHRNB4 (cholinergic receptor nicotinic beta 4 subunit): cellular pActivity 7.96
- CHRND (cholinergic receptor nicotinic delta subunit): cellular pActivity 7.58
- CHRNG (cholinergic receptor nicotinic gamma subunit): cellular pActivity 7.58
- SLC6A2 (solute carrier family 6 member 2): cellular pActivity 5.54
- SLC6A3 (solute carrier family 6 member 3): cellular pActivity 6.16
